Organism: Homo sapiens
Source: CellMarker 2.0
Tissue: Esophagus
Condition: Esophageal Squamous Cell Carcinoma

Marker genes (2):
- CCL21 (C-C motif chemokine ligand 21): experiment (PMID 34489433)
- PDPN (podoplanin): experiment (PMID 34489433)

Cell type: Fibroblastic reticular cell, Esophagus, Esophageal Squamous Cell Carcinoma
Papers: Dissecting esophageal squamous-cell carcinoma ecosystem by single-cell transcriptomic analysis. Nature communications 2021 (PMID 34489433)
